# Gm17088

Organism: Mus musculus
Source: miEAA, NPInter mature

microRNAs (4):
- mmu-miR-196a-5p
- mmu-miR-196b-5p
- mmu-miR-205-5p
- mmu-miR-6386
